voltage-gated monoatomic anion channel activity (GO:0008308)
Homo sapiens, miEAA, GO Annotations indirect mature

microRNAs (89):
hsa-miR-132-3p hsa-miR-1913 hsa-miR-548ad-5p hsa-miR-4663 hsa-miR-6506-5p hsa-miR-20a-5p hsa-miR-519d-3p hsa-miR-4314 hsa-miR-5197-5p hsa-miR-4313 hsa-miR-511-5p hsa-miR-548o-5p hsa-miR-548au-5p hsa-miR-1207-5p hsa-miR-6852-3p hsa-miR-4424 hsa-miR-93-3p hsa-miR-615-3p hsa-miR-548b-5p hsa-miR-548y hsa-miR-204-3p hsa-miR-125b-5p hsa-miR-559 hsa-miR-889-5p hsa-miR-32-5p
hsa-miR-107 hsa-miR-548a-5p hsa-miR-6132 hsa-miR-548ay-5p hsa-miR-548d-5p hsa-miR-548bb-5p hsa-miR-548h-5p hsa-miR-4763-3p hsa-miR-197-3p hsa-miR-431-5p hsa-miR-4512 hsa-miR-7-5p hsa-miR-496 hsa-miR-6071 hsa-miR-196a-5p hsa-miR-5701 hsa-miR-676-3p hsa-miR-15b-5p hsa-miR-3909 hsa-miR-4312 hsa-miR-6752-3p hsa-miR-3918 hsa-miR-320c hsa-miR-106b-5p hsa-miR-92b-3p
hsa-miR-3192-5p hsa-miR-106a-5p hsa-miR-6749-3p hsa-miR-548ar-5p hsa-miR-3692-5p hsa-miR-2355-3p hsa-miR-548n hsa-miR-324-3p hsa-miR-526b-5p hsa-miR-548as-5p hsa-miR-548ak hsa-miR-186-3p hsa-miR-6836-5p hsa-miR-548i hsa-miR-17-5p hsa-miR-93-5p hsa-miR-548ap-5p hsa-miR-29a-3p hsa-miR-92a-3p hsa-miR-7160-5p hsa-miR-548j-5p hsa-miR-744-5p hsa-miR-619-5p hsa-miR-335-5p hsa-miR-8077
hsa-miR-320a-3p hsa-miR-548ab hsa-miR-548am-5p hsa-miR-1301-3p hsa-miR-10a-5p hsa-miR-548ae-5p hsa-miR-20b-5p hsa-miR-4646-5p hsa-miR-548c-5p hsa-miR-6728-3p hsa-miR-7113-3p hsa-miR-877-5p hsa-miR-548w hsa-miR-548aq-5p
